recessive X-linked ichthyosis
Homo sapiens, GenCC gene-disease validity submissions

Identifier: MONDO:0010622

Genes (2):
- FLG (filaggrin): supportive (x-linked, Orphanet) PMID:29054605
- STS (steroid sulfatase): strong (x-linked, Genomics England PanelApp); strong (x-linked, Labcorp Genetics (formerly Invitae)) PMID:9242515 PMID:10844566; supportive (x-linked, Orphanet) PMID:10583107 PMID:10692123; strong (x-linked, PanelApp Australia); 1 more
